# ISL1

Organism: Homo sapiens
Source: miEAA, NPInter mature

microRNAs (38):
- hsa-miR-1179
- hsa-miR-128-3p
- hsa-miR-193b-3p
- hsa-miR-19a-3p
- hsa-miR-19b-1-5p
- hsa-miR-19b-2-5p
- hsa-miR-2052
- hsa-miR-2116-3p
- hsa-miR-216a-3p
- hsa-miR-219a-1-3p
- hsa-miR-27a-3p
- hsa-miR-27b-3p
- hsa-miR-3168
- hsa-miR-3200-3p
- hsa-miR-325
- hsa-miR-3681-3p
- hsa-miR-412-3p
- hsa-miR-4255
- hsa-miR-4312
- hsa-miR-433-3p
- hsa-miR-450a-5p
- hsa-miR-4782-3p
- hsa-miR-490-3p
- hsa-miR-508-3p
- hsa-miR-511-5p
- hsa-miR-517-5p
- hsa-miR-517b-3p
- hsa-miR-517c-3p
- hsa-miR-544a
- hsa-miR-545-3p
- hsa-miR-548c-3p
- hsa-miR-605-5p
- hsa-miR-616-3p
- hsa-miR-617
- hsa-miR-628-3p
- hsa-miR-664a-3p
- hsa-miR-6766-3p
- hsa-miR-744-3p
